Pathway: citrulline-nitric oxide cycle
Species: Homo sapiens
Database: HumanCyc, ConsensusPathDB

Genes (5):
ASS1, NOS1, NOS3, NOS2, ASL
